Relations of Homo sapiens PTPRN in MSigDB transcription factor motif sets, through Pathway Commons

PTPRN has its expression controlled by BACH2; CEBPD; ELF2; ELK1; ETS1; ETS2; JUN; MAFG; NFE2; NFE2L1; PAX4; POU2F1; REST.